GO term: adaptive thermogenesis
Species: Rattus norvegicus
Database: Gene Ontology annotations
Description: The regulated production of heat in response to short term environmental changes, such as stress, diet or reduced temperature.
Identifier: GO:1990845
Parent terms: is a temperature homeostasis
Child terms with annotated genes: diet induced thermogenesis (17); cold-induced thermogenesis (5); futile creatine cycle (2)
Aspect: biological process
Evidence codes: IBA biological aspect of ancestor; IEA electronic annotation; IEP expression pattern; ISO sequence orthology; ISS sequence or structural similarity

Genes annotated directly (13):
- Bola3 (bolA family member 3): acts upstream of or within, ISO
- Sorl1 (sortilin related receptor 1): involved in, IEA; ISO
- S100b (S100 calcium binding protein B): involved in, ISS; IEA; ISO
- Mims1 (mitochondrial inner membrane scaffold 1): involved in, ISO
- Ppargc1a (PPARG coactivator 1 alpha): involved in, IEP PMID:20363363
- Ucp1 (uncoupling protein 1): involved in, ISS; IBA; IEA; ISO
- Lipa (lipase A, lysosomal acid type): acts upstream of or within, ISO
- Ucp3 (uncoupling protein 3): involved in, IBA
- Pm20d1 (peptidase M20 domain containing 1): involved in, IBA; IEA; ISO
- Clmb (calcimembrin): involved in, ISO
- Ucp2 (uncoupling protein 2): involved in, IBA
- Zbtb7b (zinc finger and BTB domain containing 7B): involved in, IEA; ISO
- Clstn3 (calsyntenin 3): involved in, ISO

Genes annotated directly: involved in, ISS; ISO (4):
- Adissp (adipose secreted signaling protein)
- Hnrnpu (heterogeneous nuclear ribonucleoprotein U)
- Slc25a4 (solute carrier family 25 member 4)
- Slc25a5 (solute carrier family 25 member 5)

Further genes annotated to more specific terms (20):
- Alpl (alkaline phosphatase, biomineralization associated)
- Bmp8a (bone morphogenetic protein 8a)
- Trpv4 (transient receptor potential cation channel, subfamily V, member 4)
- Sctr (secretin receptor)
- Adrb2 (adrenoceptor beta 2)
- Igf2bp2 (insulin-like growth factor 2 mRNA binding protein 2)
- Trpv1 (transient receptor potential cation channel, subfamily V, member 1)
- Appl2 (adaptor protein, phosphotyrosine interacting with PH domain and leucine zipper 2)
- Ces1d (carboxylesterase 1D)
- Adrb3 (adrenoceptor beta 3)
- Gpr39 (G protein-coupled receptor 39)
- Ckb (creatine kinase B)
- Oma1 (OMA1 zinc metallopeptidase)
- Mcrip2 (MAPK regulated co-repressor interacting protein 2)
- Adrb1 (adrenoceptor beta 1)
- Sct (secretin)
- Oxct2a (3-oxoacid CoA transferase 2A)
- Mc4r (melanocortin 4 receptor)
- Pparg (peroxisome proliferator-activated receptor gamma)
- Clic5 (CLIC family member 5)
